Set: GOBP_NEGATIVE_REGULATION_OF_STRIATED_MUSCLE_CONTRACTION
Species: Homo sapiens
Database: MSigDB 2026.2.Hs, GO biological process
Description: negative regulation of striated muscle contraction
Exact source: GO:0045988

Members (9):
ATP2A1 MIR30E ADCY10 BIN1 SRI GRK2 ADRB3 PIK3CG ZC3H12A
